ZP4
Homo sapiens, Harmonizome dataset Pathway Commons Protein-Protein Interactions

zona pellucida glycoprotein 4. The zona pellucida is an extracellular matrix that surrounds the oocyte and early embryo. It is composed primarily of three or four glycoproteins with various functions during fertilization and preimplantation development. The nascent protein contains a N-terminal signal peptide sequence, a conserved ZP domain, a consensus furin cleavage site, and a C-terminal transmembrane domain. It is hypothesized that furin cleavage results in release of the mature protein from the plasma membrane for subsequent incorporation into the zona pellucida matrix. However, the requirement for furin cleavage in this process remains controversial based on mouse studies. Previously, this gene has been referred to as ZP1 or ZPB and thought to have similar functions as mouse Zp1. However, a human gene with higher similarity and chromosomal synteny to mouse Zp1 has been assigned the symbol ZP1 and this gene has been assigned the symbol ZP4. [provided by RefSeq, Jul 2008] (NCBI Entrez Gene Database, 57829)

Link: http://www.ncbi.nlm.nih.gov/gene/57829
Set type: interacting protein
Association: protein-protein associations from low-throughput or high-throughput protein-protein interaction data
Measurement: association by data aggregation

Genes (1):
FURIN
